# Profound global developmental delay

Organism: Homo sapiens
Source: Human Phenotype Ontology gene annotations

A profound delay in the achievement of motor or mental milestones in the domains of development of a child.

Genes with this phenotype in their diseases (83):
- ADK (adenosine kinase): adenosine kinase deficiency (OMIM:614300, 2/6)
- AIMP2 (aminoacyl tRNA synthetase complex interacting multifunctional protein 2): leukodystrophy, hypomyelinating, 17 (OMIM:618006, 4/4)
- ARV1 (ARV1 fatty acid homeostasis modulator): developmental and epileptic encephalopathy, 38 (OMIM:617020, 1/1)
- ARX (aristaless related homeobox): X-linked lissencephaly with abnormal genitalia (OMIM:300215)
- ASNS (asparagine synthetase (glutamine-hydrolyzing)): congenital microcephaly - severe encephalopathy - progressive cerebral atrophy syndrome (OMIM:615574)
- ATRX (ATRX chromatin remodeler): X-linked alpha-thalassemia-intellectual disability syndrome (ORPHA:847, very frequent)
- CACNA2D1 (calcium voltage-gated channel auxiliary subunit alpha2delta 1): developmental and epileptic encephalopathy 110 (OMIM:620149, 2/2)
- CACNA2D2 (calcium voltage-gated channel auxiliary subunit alpha2delta 2): cerebellar atrophy with seizures and variable developmental delay (OMIM:618501, 3/3)
- CCDC88A (coiled-coil and HOOK domain protein 88A): PEHO-like syndrome (OMIM:617507, 3/3)
- COG7 (component of oligomeric golgi complex 7): COG7-congenital disorder of glycosylation (OMIM:608779)
- COL4A2 (collagen type IV alpha 2 chain): autosomal recessive brain small vessel disease 2B (OMIM:621414, 1/1)
- CRIPT (CXXC repeat containing interactor of PDZ3 domain): Rothmund-Thomson syndrome type 3 (OMIM:615789)
- CRNKL1 (crooked neck pre-mRNA splicing factor 1): progressive microcephaly with simplified gyral pattern and cerebellar hypoplasia (OMIM:621436, 1/1)
- DENND5A (DENN domain containing 5A): developmental and epileptic encephalopathy, 49 (OMIM:617281)
- DNM1L (dynamin 1L): encephalopathy, lethal, due to defective mitochondrial peroxisomal fission 1 (OMIM:614388, 2/2)
- DST (dystonin): hereditary sensory and autonomic neuropathy type 6 (OMIM:614653, 2/4)
- ELOVL4 (ELOVL fatty acid elongase 4): ichthyosis, spastic quadriplegia, and impaired intellectual development (OMIM:614457, 2/2)
- EML1 (EMAP like 1): band heterotopia of brain (OMIM:600348, 1/1)
- EPG5 (ectopic P-granules 5 autophagy tethering factor): neurodevelopmental disorder with parkinsonism or other movement abnormalities (OMIM:621506, 15/15)
- FARS2 (phenylalanyl-tRNA synthetase 2, mitochondrial): combined oxidative phosphorylation defect type 14 (OMIM:614946, 2/2)
- FDFT1 (farnesyl-diphosphate farnesyltransferase 1): squalene synthase deficiency (OMIM:618156, 3/3)
- FGF13 (fibroblast growth factor 13): developmental and epileptic encephalopathy, 90 (OMIM:301058, 2/7)
- FLVCR1 (FLVCR choline and heme transporter 1): neurodevelopmental disorder with microcephaly, absent speech, and hypotonia (OMIM:621060, 15/15)
- GLUL (glutamate-ammonia ligase): developmental and epileptic encephalopathy 116 (OMIM:620806, 9/9)
- GLYCTK (glycerate kinase): D-glyceric aciduria (ORPHA:941, occasional)
- GOSR2 (golgi SNAP receptor complex member 2): muscular dystrophy, congenital, with or without seizures (OMIM:620166, 1/1)
- GRIN1 (glutamate ionotropic receptor NMDA type subunit 1): developmental and epileptic encephalopathy 101 (OMIM:619814, 1/1); Bilateral generalized polymicrogyria (ORPHA:208447, very frequent)
- GRIN2A (glutamate ionotropic receptor NMDA type subunit 2A): Early-onset epileptic encephalopathy and intellectual disability due to GRIN2A mutation (ORPHA:289266, frequent)
- GTPBP1 (GTP binding protein 1): neurodevelopmental disorder with characteristic facial and ectodermal features and tetraparesis 1 (OMIM:620888, 2/3)
- GTPBP2 (GTP binding protein 2): Jaberi-Elahi syndrome (OMIM:617988, 7/16)
- GUF1 (GTP binding elongation factor GUF1): developmental and epileptic encephalopathy, 40 (OMIM:617065, 3/3)
- H4C3 (H4 clustered histone 3): Tessadori-van Haaften neurodevelopmental syndrome 1 (OMIM:619758, 1/3)
- IREB2 (iron responsive element binding protein 2): neurodegeneration, early-onset, with choreoathetoid movements and microcytic anemia (OMIM:618451, 1/1)
- ISCA2 (iron-sulfur cluster assembly 2): multiple mitochondrial dysfunctions syndrome 4 (OMIM:616370, 2/6)
- JKAMP (JNK1/MAPK8 associated membrane protein): neurodevelopmental disorder with seizures and impaired intellectual and language development (OMIM:621533, 2/2)
- KATNB1 (katanin regulatory subunit B1): Lissencephaly syndrome, Norman-Roberts type (ORPHA:89844, frequent)
- KCNQ2 (potassium voltage-gated channel subfamily Q member 2): KCNQ2-related developmental and epileptic encephalopathy (ORPHA:439218, frequent)
- KCNT1 (potassium sodium-activated channel subfamily T member 1): developmental and epileptic encephalopathy, 14 (OMIM:614959, 6/8)
- KCNT2 (potassium sodium-activated channel subfamily T member 2): developmental and epileptic encephalopathy, 57 (OMIM:617771, 1/1)
- LIPT2 (lipoyl(octanoyl) transferase 2): encephalopathy, neonatal severe, with lactic acidosis and brain abnormalities (OMIM:617668, 3/3)
- MFF (mitochondrial fission factor): MFF-related encephalopathy due to mitochondrial and peroxisomal fission defect (ORPHA:485421, frequent)
- NDE1 (nudE neurodevelopment protein 1): Lissencephaly syndrome, Norman-Roberts type (ORPHA:89844, frequent); NDE1-related microhydranencephaly (OMIM:605013)
- NECAP1 (NECAP endocytosis associated 1): developmental and epileptic encephalopathy, 21 (OMIM:615833, 4/4)
- NEUROG1 (neurogenin 1): cranial dysinnervation disorder, congenital, with absent corneal reflex and developmental delay (OMIM:620469, 2/2)
- OPA1 (OPA1 mitochondrial dynamin like GTPase): mitochondrial DNA depletion syndrome 14B (cardioencephalomyopathic type) (OMIM:616896, 2/2)
- PARS2 (prolyl-tRNA synthetase 2, mitochondrial): developmental and epileptic encephalopathy, 75 (OMIM:618437)
- PEX1 (peroxisomal biogenesis factor 1): Zellweger syndrome (ORPHA:912, very frequent)
- PEX10 (peroxisomal biogenesis factor 10): Zellweger syndrome (ORPHA:912, very frequent)
- PEX11B (peroxisomal biogenesis factor 11 beta): Zellweger syndrome (ORPHA:912, very frequent)
- PEX12 (peroxisomal biogenesis factor 12): Zellweger syndrome (ORPHA:912, very frequent)
- PEX13 (peroxisomal biogenesis factor 13): Zellweger syndrome (ORPHA:912, very frequent)
- PEX14 (peroxisomal biogenesis factor 14): Zellweger syndrome (ORPHA:912, very frequent)
- PEX16 (peroxisomal biogenesis factor 16): Zellweger syndrome (ORPHA:912, very frequent)
- PEX19 (peroxisomal biogenesis factor 19): Zellweger syndrome (ORPHA:912, very frequent)
- PEX2 (peroxisomal biogenesis factor 2): Zellweger syndrome (ORPHA:912, very frequent)
- PEX26 (peroxisomal biogenesis factor 26): Zellweger syndrome (ORPHA:912, very frequent)
- PEX3 (peroxisomal biogenesis factor 3): Zellweger syndrome (ORPHA:912, very frequent)
- PEX5 (peroxisomal biogenesis factor 5): Zellweger syndrome (ORPHA:912, very frequent)
- PEX6 (peroxisomal biogenesis factor 6): Zellweger syndrome (ORPHA:912, very frequent)
- PIGA (phosphatidylinositol glycan anchor biosynthesis class A): multiple congenital anomalies-hypotonia-seizures syndrome 2 (OMIM:300868, 1/1)
- PIGU (phosphatidylinositol glycan anchor biosynthesis class U): glycosylphosphatidylinositol biosynthesis defect 21 (OMIM:618590, 4/5)
- PIGW (phosphatidylinositol glycan anchor biosynthesis class W): hyperphosphatasia with intellectual disability syndrome 5 (OMIM:616025, 1/1)
- PLEKHG2 (pleckstrin homology and RhoGEF domain containing G2): leukodystrophy and acquired microcephaly with or without dystonia; (OMIM:616763)
- PRPS1 (phosphoribosyl pyrophosphate synthetase 1): X-linked intellectual disability-limb spasticity-retinal dystrophy-arginine vasopressin deficiency (ORPHA:423479, frequent)
- PRUNE1 (prune exopolyphosphatase 1): neurodevelopmental disorder with microcephaly, hypotonia, and variable brain anomalies (OMIM:617481, 15/15)
- PSAT1 (phosphoserine aminotransferase 1): Phosphoserine aminotransferase deficiency, infantile/juvenile form (ORPHA:284417, very frequent)
- PTPN23 (protein tyrosine phosphatase non-receptor type 23): neurodevelopmental disorder and structural brain anomalies with or without seizures and spasticity (OMIM:618890, 1/1)
- QARS1 (glutaminyl-tRNA synthetase 1): diffuse cerebral and cerebellar atrophy - intractable seizures - progressive microcephaly syndrome (OMIM:615760, 4/4)
- RARS2 (arginyl-tRNA synthetase 2, mitochondrial): pontocerebellar hypoplasia type 6 (OMIM:611523, 3/3)
- RELN (reelin): Lissencephaly syndrome, Norman-Roberts type (ORPHA:89844, frequent)
- SETBP1 (SET binding protein 1): Schinzel-Giedion syndrome (ORPHA:798, very frequent)
- SLC12A2 (solute carrier family 12 member 2): Kilquist syndrome (OMIM:619080, 1/1)
- SLC39A8 (solute carrier family 39 member 8): SLC39A8-CDG (ORPHA:468699, very frequent)
- SLC9A6 (solute carrier family 9 member A6): Christianson syndrome (OMIM:300243, 11/11)
- STRA6 (signaling receptor and transporter of retinol STRA6): microphthalmia, syndromic 9 (OMIM:601186, 1/3)
- SZT2 (SZT2 subunit of KICSTOR complex): developmental and epileptic encephalopathy, 18 (OMIM:615476, 3/3)
- TBCK (TBC1 domain containing kinase): hypotonia, infantile, with psychomotor retardation and characteristic facies 3 (OMIM:616900, 5/5)
- TMEM63B (transmembrane protein 63B): developmental and epileptic encephalopathy 118 (OMIM:621250, 13/13)
- TRA2B (transformer 2 beta homolog): Ramond-Elliott neurodevelopmental syndrome (OMIM:621421, 2/2)
- UNC80 (unc-80 subunit of NALCN channel complex): hypotonia, infantile, with psychomotor retardation and characteristic facies 2 (OMIM:616801, 6/6)
- WASHC4 (WASH complex subunit 4): intellectual developmental disorder, autosomal recessive 43 (OMIM:615817, 2/2)
- WDR4 (WDR4 tRNA N7-guanosine methyltransferase non-catalytic subunit): microcephaly, growth deficiency, seizures, and brain malformations (OMIM:618346, 2/2)
- ZNF526 (zinc finger protein 526): Dentici-Novelli neurodevelopmental syndrome (OMIM:619877, 5/5)

Identifier: HP:0012736
Synonyms: Global developmental delay, profound
Parent terms: is a Global developmental delay
